Organism: Homo sapiens
Source: Harmonizome dataset GO Cellular Component Annotations 2015
Set type: cellular component

Genes (21):
EXOSC3, SUPV3L1, EXOSC7, PNPT1, AICDA, MPHOSPH6, MTREX, EXOSC6, EXOSC9, EXOSC5, EXOSC8, DIS3L2, EXOSC2, EXOSC4, EXOSC10, EXOSC1, CARHSP1, DIS3, DIS3L, GTPBP1, C1D

Gene list: exosome (rnase complex)
Complex of 3'-5' exoribonucleases. (Gene Ontology, GO_0000178)
Link: http://amigo.geneontology.org/amigo/term/GO:0000178
